Toll-like receptor 3 (TLR3)
Therapeutic Target Database, clinical trial target

Gene: TLR3
Synonyms: CD283
Class: Toll-like receptor
Function: Key component of innate and adaptive immunity. TLRs (Toll-like receptors) control host immune response against pathogens through recognition of molecular patterns specific to microorganisms. TLR3 is a nucleotide-sensing TLR which is activated by double-stranded RNA, a sign of viral infection. Acts via the adapter TRIF/TICAM1, leading to NF-kappa-B activation, IRF3 nuclear translocation, cytokine secretion and the inflammatory response.

Drugs by highest clinical status
Phase 3: Rintatolimod
Phase 2: Poly-ICLC (inducer)
Discontinued in Phase 3: BCG65-E7 (agonist)
Terminated: IPH-3102 (agonist)
Investigative: polyIC (agonist); Poly IC-poly arginine; Anti-TLR3 mabs (modulator); Poly-ICR (agonist)
